Organism: Homo sapiens
Source: Enrichr library Rummagene transcription factors
Set type: gene sets mined from supplementary tables of open-access papers
Resource: https://rummagene.com/

Genes (19):
ABCC5, ATP8B1, CCL2, CELSR3, CSRP1, HERPUD1, IRF1, MAP1B, MVP, NOP56, PDLIM4, PGAM2, PLAU, RBP1, SMTN, SOX9, STOM, TACC2, TGFB2

Gene list: PMC6522544-41467 2019 9937 MOESM7 ESM.xlsx-ALFANO MYC TARGETS-Unnamed 0 MYC
Study: PMC6522544
